Organism: Homo sapiens
Source: DoRothEA, low-confidence levels D and E
Confidence scale: A (highest, curated) to E (lowest, predicted from motifs or co-expression)

Confidence E, positive mode of regulation (935):
RBM6, DMAP1, ATXN7L2, RFNG, RPS15, C12orf57, ZNF133, NPRL3, MLLT6, AKAP17A, TM9SF2, LEAP2, SULT1A3, NDUFV1, SYMPK, PTPN23, SLC5A6, MUS81, ZNF74, TMEM79, POLM, NRBP1, KXD1, PPP2R2D, MINK1,
ZC3H18, LTO1, CTBP1, PANK4, DHX16, MAU2, CFAP410, SGSM3, EED, NT5C, CCDC88B, LIN7B, FBXO46, ANKZF1, CHMP4A, APBB3, NEIL1, NADSYN1, BTN2A1, GIGYF1, RABL2B, ATG4B, LRRC75B, METTL26, AMDHD2,
BRAT1, SCRN2, HDHD5, RETREG3, STX10, CLCN6, QPCTL, CIZ1, PAXX, UBE2O, STAT6, CCNL2, WASHC1, ZNF414, PPP1R16A, DTX2, DGKQ, GGA3, AP1G2, MAPRE1, P3H1, ABHD17A, DDX51, ZBTB48, PIAS4,
MAP2K7, MEF2B, TMEM86B, CDC25B, NAT9, ZBTB49, CTU2, ALKBH6, KRTCAP2, RECQL5, G3BP2, HMG20B, GNRH1, OSBPL7, RNF166, CHTOP, SH2B1, CDK10, PAN2, TIMM44, SPECC1L, DGAT1, SPATA33, TSEN54, RELL2,
ASIC3, AMT, DUSP28, STX1A, TRIM27, FBF1, TRNAU1AP, STK11, ELMO3, STRIP1, SSH3, ZNF335, MYH7B, DHX34, ACOT8, PAM16, TFAP4, TMEM39B, XAB2, ZFTRAF1, FAM193A, AXIN1, RFX1, WRAP53, CACTIN,
RABGGTA, SLC8B1, HARS2, DPH1, ODAD1, ZNF692, ATXN2L, NPIPB11, ANKRD16, IGHMBP2, PHF1, MTG2, PICK1, QTRT1, ZNF296, RPUSD3, GRIPAP1, PPP1R37, TONSL, SAMD10, CAD, BRME1, BRF1, HAUS8, YJEFN3,
ZNF169, CROCC, VARS2, DFFB, TRIM41, GPS1, MVB12A, STX4, TRIM11, TSC22D4, SKIC2, AGAP6, TRAF2, CDK9, ZNF688, LIME1, FAM229A, IFT140, RABL6, U2AF2, CCDC17, POLD1, HDAC1, NAGK, MKNK1,
ZNF444, ZCCHC8, U2AF1L4, ZNF263, INO80B, DXO, DDRGK1, RECQL4, ACAD10, STK11IP, CSNK1A1, CRAMP1, MRI1, NPHP4, NFRKB, STX5, TAF1C, ZNF205, CFAP298, TSNAXIP1, PYCR2, ARVCF, CNTROB, ZNF862, ARL16,
KATNIP, GDPD3, LAMTOR4, SF3A2, HDAC6, ACTR5, PIP4P1, C1orf35, ABCB6, SFI1, HAGHL, GPS2, CPAP, CCDC154, CYTH2, ALDH16A1, KDM8, SAP30BP, ERCC5, ERCC2, GALNS, GTF3C1, DEF8, KLHL17, CCS,
CATSPERG, TAB1, MROH1, SLC35E2B, SAMD1, TBC1D3B, ZDHHC18, SETD1A, SNAPC2, LEMD2, LRSAM1, TRPT1, DDX11, LRRC56, MAP3K12, SMPD3, L3MBTL2, HRAS, ACAD8, KAT8, CPSF7, ARHGEF1, PHKA2, INO80E, C6orf136,
C11orf98, COX19, AMPD2, ZFYVE19, RANBP3, PCSK4, CRIPAK, ENKD1, SPSB3, PPT2-EGFL8, ZNF875, MEN1, A1BG, CSK, ABHD16A, SGF29, SLC26A6, SAT2, THAP7, TMEM161A, CIAO3, KMT5C, MKS1, ZDHHC8, BCL2L12,
NPRL2, HDAC3, FBXL6, TMED7, RUFY1, MAP4K2, SMPD4, NLRP1, RABL2A, SNAPC4, TYSND1, RPP21, KLHDC4, PASK, NAGPA, TOR2A, ARHGEF19, VRK3, CHKB, WDR13, RNASEH2C, C20orf204, MCM7, AP2A2, ZFAND2B,
GPR108, ZNF76, ANKRD13D, FAM3A, WDR83, ZMIZ2, GPATCH1, GRIN3B, EHMT2, ATG16L2, ANO8, PHKG2, PRSS53, TMEM94, INTS15, AP4M1, CWC25, CLTC, CDKN1A, GTF3C5, PTDSS2, NPIPB5, DNAJC9, LAS1L, HGS,
PARP10, POLL, POMT1, SLC49A4, HYAL1, RFPL3S, IFT20, WDR24, FBXL8, TBC1D17, PPFIA3, PRPF40B, BGLAP, TRIM7, ZNF581, LZTR1, WDR6, RAB24, ANAPC4, CRYGS, COG7, ZNF316, HPS1, HNRNPA1L2, DVL2,
HDAC10, CTNNA1, ARFIP2, SLC75A1, KAT2A, TUBG2, ANTKMT, ZFYVE27, CCDC78, CSNK2B, MBD1, TRAPPC2L, APBA3, PROCA1, ACSF3, TJAP1, LAPTM4A, TNFRSF14, TARBP2, TRA2A, MRPL53, TAFAZZIN, BORCS6, WDR83OS, CDK20,
LMF2, UNK, DNAL4, RP9, PTCH2, NELFA, CCDC157, UBXN11, DRG2, GHDC, CPNE1, MAPK8IP3, ZNF211, CRTC2, RER1, RCE1, JMJD7-PLA2G4B, SAFB, WDR59, CCDC61, PLXNA3, CLK2, ZNF785, RAB4B, ENDOV,
FBXO44, CCDC22, ZSWIM7, DEAF1, MMS19, CARD9, POFUT2, FLAD1, GPR35, NUBP2, SNRPA, CATSPERH, HYPK, SCNM1, IFT122, DBF4B, METTL17, SPOUT1, LDLRAP1, SPIN2A, CUL9, DMPK, ZNF282, STK36, UBAP1L,
RNASE10, GAK, TTC7A, SRRT, ZBTB17, NDUFA13, MCOLN1, C15orf40, SETD4, PCED1A, SNX15, INTS1, NR2C2AP, REX1BD, ZCWPW1, ZNF276, ECHDC2, ZNF202, USF2, PQBP1, DCAF15, SGSM2, SLC66A1, TMEM175, RAD9A,
ULK3, CC2D1A, NPIPB4, IP6K2, VPS9D1, CLN3, GTPBP6, DRC3, BABAM1, NSUN5, VPS72, DENND4B, NAXD, CCDC97, TPRA1, FAM50A, SAXO4, EXOSC1, ASB6, GALT, DAXX, PABPN1, NARF, CAPN15, HSF4,
TEN1-CDK3, AKAP8L, ARMC7, CAPS, TEPSIN, PSMG3, METTL3, ATF6B, OSGEP, ENTR1, POLDIP3, DDX41, LAMP2, AGAP4, ANKLE1, GPHRB, TRIM28, TATDN2, ILKAP, C1orf174, VPS28, LRRC45, CDK5RAP3, ITGB1, HAUS5,
ZNF212, GGT7, PHYKPL, GTPBP3, ZNF775, MARCHF9, DENND6B, TMEM216, BANP, METTL25B, E4F1, FANCG, P4HTM, PPT2, MIB2, LMNTD2, ELOF1, HSF1, WDR90, TFAP2E, SCX, ARRDC1, EIF2B5, RBCK1, CREB3L4,
DHPS, FCSK, CLCN7, CEP250, ZNF517, RHOT2, TUBGCP6, RAB40C, ING5, AGAP3, RABEP2, DALRD3, BUD13, CNPY2, ITFG1, SLC25A14, CCDC12, FAAP100, ZNF30, ACY1, FBXL19, ARL6IP4, ELMOD3, TP53I13, SIGIRR,
DAGLB, TMUB2, DPP7, RPL18, TSC1, ZGLP1, CRTC1, CCDC24, VILL, OGG1, TYK2, PABPC1L, ANKS3, ANXA7, CCDC116, B3GAT3, RANBP10, MFSD12, ANAPC2, IDUA, MAPKBP1, FCHSD1, TSLIG3C, PLPPR2, PRKRIP1,
DGCR8, SLX4, LYG1, DDX56, AKT2, INTS11, PRR14, MRPL46, COPS7B, NOL12, PLCG1, TCEA2, ARFGAP1, BTBD2, XKR8, ANAPC5, MZF1, PTPN18, SLC25A28, PRPF31, TTC31, DNASE1, KMT2B, CLASRP, TSNARE1,
XRCC3, REEP4, RNF215, NR1H3, KCNIP2, AARS2, FAAP20, EIF2B1, AUP1, CTC1, BORCS8, CLDN15, EPS15L1, PREB, MCRS1, MADD, EIF2B4, POP5, ASPSCR1, BICRA, PHRF1, NFATC4, WRAP73, SYVN1, NXF1,
TUBGCP2, FDX2, SLC27A5, SYNE4, NPIPA3, CEP164, DPH7, UCKL1, FHIP1B, DAZAP1, TNK2, HCN3, ACAP3, USP21, DDX23, MAN1B1, TBX6, RGS12, PIH1D1, ANKS6, RASSF7, MED24, TTC21A, PIP5KL1, EDF1,
PET100, SLC68A1, ZNF511, CCHCR1, RGL4, TRIM3, RBM10, MTG1, GUSB, VPS16, AGER, SHARPIN, ABCC10, TECPR1, MAP2K2, ZNF341, BRICD5, EGFL8, ZGPAT, TRMT1, CNOT3, C14orf93, USP20, MRPL38, YJU2B,
MSANTD2, KLC1, EMC9, ZMYND10, CSAD, RING1, TRMU, D2HGDH, PELP1, COMMD3, SCRIB, INTS4, KRTCAP3, ARID3B, DNASE1L2, RPS6KB2, NPDC1, LLGL2, CENPT, RGL2, C2CD2L, RBM4B, PRDM15, ISY1, DCST1,
BRD8, ENGASE, MIIP, C2orf68, GBA2, MIGA2, NEK8, IFFO1, MYPOP, GFER, ANKMY1, QSOX2, BSCL2, COASY, MRPL43, MAEA, NCAPH2, XYLT2, FITM1, IRF4, FASTK, THAP3, CUZD1, FBRS, HSD17B1,
MBD6, RPS19BP1, BACC1, CDK11A, ZMYND19, CDK5RAP1, NEURL4, KLC4, DTX3, PIDD1, GDI1, FAM193B, PSPN, DLD, DPF2, DGKZ, ZNF346, SUGP1, SUPT5H, LUC7L, WBP1, ENO3, MRGBP, INPP5E, SMG9,
CDK11B, PCGF1, SH3GLB2, POLR2H, UNC119, KIFC2, B4GALT7, SCLY, SS18L1, CDAN1, PPP2R3B, ACD, NOSIP, HEXD, IDH3B, TUT1, STARD3, PPP6R2, ZSWIM8, ACBD4, GCNA, LAT, PNKP, SHFL, ABCF3,
MTA1, PEX6, SPPL2B, CEP131, SEC31B, STK25, POLRMT, CMTR1, ABCB8, ZNF446, PPP1R35, BAX, TEKTIP1, SIRT7, TRMT112, FZR1, PTCD1, TMEM222, SLC12A9, ARAP1, COQ4, PPOX, POLE, C20orf96, ZNF653,
USF1, GGA1, C19orf44, PARP6, TBC1D10A, PACS2, ATP13A1, RFXANK, YWHAQ, CHTF18, OXLD1, L3MBTL1, CEP89, IKBKB, NBEAL2, RXRB, CPSF1, TIAL1, C3orf62, FHIP2B, PPP2CA, RSAD1, NFATC2IP, NELFCD, USP40,
KRI1, SPRN, DNAJC17, TRADD, TCF3, ABCD4, MUTYH, PIAS3, MED15, NDUFA3, DYNC2I2, PLA2G6, TRMT2A, SLC26A11, COQ8B, COMMD4, GRK2, AP4B1, CLK3, EXOSC8, SDR39U1, DDX55, EGLN2, ANKRD54, CCDC137,
PTOV1, RNF220, SAFB2, TAOK2, CARS2, TPRN, TMEM234, CPT1B, GATD1, DVL1, TAF4, ZNF783, ASPRV1, FHOD1, IRF3, SPIRE2, SIRT6, ABTB1, MTHFSD, MOGS, IZUMO4, TSC2, GLI4, PRKCSH, HINFP,
TRIM65, KCTD13, NAA10, TRABD, NDOR1, CAPN10, EME2, C19orf25, XRCC1, NME3, AAAS, RHPN1, MOB2, NELFB, IRF9, TELO2, RGS14, RBM22, HACL2, TMCO6, ZNF284, STAT2, NUDT17, UCP3, ADCK5,
BCS1L, UAP1L1, MAP3K10, ATAD3B, DNAJC4, PBX2, IGSF8, CCDC120, OTUD5, GMPPA, PPP1R12C, MRNIP, PRPF39, ITGAE, ERCC3, MTRF1, CLCN2, CCDC159, NFYC, CARD19, CABIN1, NISCH, SMPD2, ACIN1, DEDD2,
MCRIP1, MTPN, SNRNP70, LCAT, SLC35H1, MITD1, SLC27A1, LRRC14, POU6F1, DCST2

Transcription factor: CXXC1 (CXXC finger protein 1)
